# small mandibular coronoid process

Organism: Mus musculus
Source: Mouse Genome Informatics, Mammalian Phenotype annotations of single-gene genotypes

reduced size of the thin, flattened, triangular eminence that arises from the upper surface of the mandibular ramus (perpendicular portion)

Genes whose perturbation gives this phenotype (5):
- Br (brachyrrhine): Br/Br<+> PMID:8379293
- Cacna1s (calcium channel, voltage-dependent, L type, alpha 1S subunit): Cacna1s<mdg>/Cacna1s<mdg> PMID:14300095
- Tgfb2 (transforming growth factor, beta 2): Tgfb2<tm1Doe>/Tgfb2<tm1Doe> PMID:9217007
- Gsc (goosecoid homeobox): Gsc<tm1Pgr>/Gsc<tm1Pgr> PMID:7555718
- Prkra (protein kinase, interferon inducible double stranded RNA dependent activator): Prkra<rep>/Prkra<rep> PMID:22194846

Further genes annotated to more specific terms (5):
Trps1, Ptch1, Ednra, Zic3, Zeb1

Identifier: MP:0030283
Synonyms: decreased mandibular coronoid process size; reduced mandibular coronoid process size; small coronoid process of the mandible; small mandible coronoid process
Parent terms: is a abnormal mandibular coronoid process morphology
Child terms with annotated genes: short mandibular coronoid process (3); mandibular coronoid process hypoplasia (4)
